oxidoreductase activity, acting on the CH-CH group of donors
Schizosaccharomyces pombe, Gene Ontology annotations

Catalysis of an oxidation-reduction (redox) reaction in which a CH-CH group acts as a hydrogen or electron donor and reduces a hydrogen or electron acceptor.

Identifier: GO:0016627
Parent terms: is a oxidoreductase activity
Child terms with annotated genes: succinate dehydrogenase activity (3); dihydroorotate dehydrogenase activity (1); oxidoreductase activity, acting on the CH-CH group of donors, NAD or NADP as acceptor (14); oxidoreductase activity, acting on the CH-CH group of donors, oxygen as acceptor (2); oxidoreductase activity, acting on the CH-CH group of donors, quinone or related compound as acceptor (3); steroid dehydrogenase activity, acting on the CH-CH group of donors (1); protoporphyrinogen oxidase activity (1)
Aspect: molecular function
Evidence codes: IEA electronic annotation

Genes annotated directly: enables, IEA (5):
SPOM_SPAC9.08C, ura3, sdh1, dfg10, tsc13

Further genes annotated to more specific terms (15):
dus1 dus2 dus3 dus4 erg24 erg4 etr1 fas1 hem13 hem14 met8 osm1 sdh2 SPOM_SPAPB24D3.08C tyr1
